# GCAUCCU

Organism: Gallus gallus
Source: miEAA, miRBase Seed family mature

microRNAs (1):
- gga-miR-1618-5p
